developmental and epileptic encephalopathy 85
Homo sapiens, Alliance of Genome Resources disease annotations

A developmental and epileptic encephalopathy characterized by onset of severe refractory seizures in the first year of life, global developmental delay with impaired intellectual development and poor or absent speech, and dysmorphic facial features that has material basis in heterozygous mutation in the SMC1A gene on chromosome Xp11.

Identifier: DOID:0070380
Synonyms: DEE85; developmental and epileptic encephalopathy-85 with or without midline brain defects; early infantile epileptic encephalopathy 85; early infantile epileptic encephalopathy 85, with or without midline brain defects; EIEE85
Parent terms: is a early infantile epileptic encephalopathy; is a X-linked dominant disease; is a developmental and epileptic encephalopathy
Evidence codes: IAGP association of genotype and phenotype

Associated genes (1):
- SMC1A (structural maintenance of chromosomes 1A): implicated, IAGP
